Geobacillus thermodenitrificans: curated Gene Ontology annotations
Source: UniProt-GOA
Evidence codes: EXP inferred from experiment; IDA direct assay

hydrolase activity, acting on ester bonds (molecular function, GO:0016788)
- B2ZAB3 (SGNH hydrolase-type esterase domain-containing protein): enables, IDA PMID:23010750

plasma membrane (cellular component, GO:0005886)
- ctaA (Heme A synthase): located in, EXP PMID:10052128
